# RHOXF2B (Rhox homeobox family member 2B)

Organism: Homo sapiens
Source: ChEA3 tissue library, heart
Content: genes co-expressed with the factor in samples of this tissue

Co-expressed genes (300):
SLC60A2P1, RP11-628J14.1, RP11-154D6.2, RP11-540D14.8, HIGD2B, UBTFL11, AC004386.4, RPL7AP64, UBTFL9, CTD-2192J16.24, RBM14-RBM4, SDR42E2, PMS2P2, RP11-114H7.1, AC104389.1, U91328.2, HNRNPA1P12, RP11-358L22.2, HTATSF1P1, ELL2P1, DBF4P1, RAD51AP2, RP11-688H10.1, RP11-618P17.4, METTL14,
AC074367.1, C10orf62, RP11-449L13.2, RP11-108F13.2, AC006033.22, RP11-497H16.8, RP4-613B23.5, SMIM11B, TIMM9P3, CTD-2544L4.1, HNRNPA1P73, SDHCP1, IGKV3D-15, CCNJP1, OR52W1, RP11-751K21.1, RP11-277P12.6, ISCA2P1, PGAM1P3, GMCL1P2, CCDC134, UBE2MP1, NAP1L1P2, CD3G, RNF43,
RP11-792A8.1, RP11-354K4.1, ALOX12P1, KB-67B5.12, GPS2P2, UBTFL3, SLC35G6, UBTFL6, MTHFD2P1, ZBED8, RP11-382B18.3, PSG2, RP11-293B7.1, FDXACB1, FBXO47, KLHL35, CT476828.20, ACTG1P24, TPM3P7, ETV2, SUPT20HL2, RFESD, PMS2P7, UBQLN3, C12orf57,
GUCY1B2, RPL10P5, TMEM185AP1, CCDC163, ACTL10, RP11-193H5.8, RLN1, RP11-181D18.4, GAPDHP68, PXT1, CTD-2102P23.1, ASS1P2, RP11-403I13.10, SPATA1, CLIC4P1, RPL24P7, CTC-454I21.3, PLA2G12AP1, H2BC15, ST20-MTHFS, AC104389.2, EIF4A2, SLC46A2, CXorf65, ANKRD34A,
P2RY12, IL23A, RP11-43P5.1, GDF9, AC003682.17, RPL21P8, RPS7P4, AC003002.6, CCT6B, RP11-480G7.2, AC003973.1, ABCG5, TMEM253, DNAJB5P1, CCDC142, CHST5, LNP1, GBP1P1, RP11-665C16.1, SEMA4A, NDUFA2, CDPF1, SNHG33, H2BC27P, SLC9B1,
NAP1L5, SLU7, HSD17B7P2, NUTM2HP, CHST8, CSKMT, PPM1N, HSD17B7, CDNF, AL590762.11, XRCC6P2, CTC-360J11.4, DBP, SMIM17, PTPRR, SNHG32, HMGN1P14, NEK8, PCNX2, UBAP2, HOXD1, ZNF890P, MTCO3P11, CTD-2006C1.10, TTLL9,
NXNL1, CNR2, RP11-460G11.2, RPL7AP60, AC010522.1, C17orf67, ABCB5, ZC2HC1C, CTD-2290C23.1, IL5RA, C11orf91, RPL7P9, GAPDHP69, ZSCAN23, TASL, DNAJC17, SLC16A14, CFHR2, CDKL1, GPR85, POP4, H2BC6, RP11-483G21.3, NCF1B, AL590235.1,
UST, ZNF547, IHO1, MISP, AC004980.7, HES1, MRPL37P1, RP5-1049N15.2, RP11-572F4.1, MS4A3, SHF, CTD-2554C21.1, ATF4P4, RP11-677N16.1, RPL12P12, RBMX, SPHAR, RP11-767L7.1, RP11-54D18.2, PMS2P4, IL32, RP11-578F21.6, RP11-564A8.4, MSMP, RP11-292B8.2,
CYP3A7-CYP3A51P, CHUK, TMEM239, DEFA4, P2RY13, RPS4XP6, TUBA5P, RANBP1, PMS2P1, EMX2, RP11-701H24.9, MS4A10, SLC6A14, NOP58, KRT10-AS1, TRMT10A, SFT2D3, FCRLB, C19orf81, TRIM67, RPRML, ATRAID, DKC1, PUS1, EPB42,
ERICH6B, VSIG8, C2, GRID2IP, RP11-365F18.3, EIF1AX, PABIR3, CH17-270A2.2, CMB9-22P13.1, CCAR1, NUDT13, CCNK, HNRNPA1P43, CYP51A1P3, ZFAND1, RP11-478C6.1, B9D1, TAF1L, RP4-791K14.2, MRPS28, AGTR2, GPR21, LRRC37A5P, NTN5, TRO,
HPGDS, COX7C, ZNF599, COG8, LPAR6, ADRB2, TNFSF13B, LIMS4, MRPL55, MTND5P12, CYB5D2, BLTP3A, SEPTIN7P9, C18orf32, ZNF628, GPR35, PLAG1, PTGES3L-AARSD1, ZNF887P, CATIP, WBP1, ZNF586, AP004289.1, RP11-302B13.1, SEPTIN1,
CNGB3, RP11-114H24.2, RP11-119H12.3, SIX3, RPS19P1, CTC-325H20.7, FAM110B, AD000671.6, SPRTN, GRAMD4P3, DNAI7, CYP8B1, GCDH, H2BC8, CCDC90B, CD28, SCUBE2, TNFSF9, ZNRD2, DDX39B, RP11-578F21.10, RPL13AP3, HELZ2, RP11-201K10.3, MAGOH2P
